GO term: acrosin binding
Species: Homo sapiens
Database: Gene Ontology annotations
Description: Binding to acrosin, a protein that is found in the acrosomes of sperm and possesses protease and carbohydrate binding activities.
Identifier: GO:0032190
Parent terms: is a enzyme binding
Aspect: molecular function
Evidence codes: IBA biological aspect of ancestor; IPI physical interaction

Genes annotated directly (5):
- SERPINA5 (serpin family A member 5): enables, IPI with ACR PMID:7521127
- ZP4 (zona pellucida glycoprotein 4): enables, IPI with ACR PMID:15950651; IBA
- ZP2 (zona pellucida glycoprotein 2): enables, IPI with ACR PMID:15950651; IBA
- ZP1 (zona pellucida glycoprotein 1): enables, IBA
- ZP3 (zona pellucida glycoprotein 3): enables, IPI with ACR PMID:15950651; IBA
